PMC10015890-ADVS-10-2204177-s003.xlsx-NvsS Down-52 DEGs
Homo sapiens, Enrichr library Rummagene signatures

Study: PMC10015890
Set type: gene sets mined from supplementary tables of open-access papers
Resource: https://rummagene.com/

Labelled down (49):
ANXA1, ARL6IP1, BRIX1, BROX, CACYBP, CALM2, CAPZA1, CCNB1, CFL2, CHORDC1, CKS2, CLIC4, CYB5B, EIF2S1, EIF4E, EXOSC8, G3BP1, GPN3, H2AZ1, HAT1, HMGN2, IDH3A, ISOC1, KPNA2, MCMBP,
MRPL39, MTERF3, NOL11, PDCD10, PPA2, PRDX3, PSMD10, SDHD, SFR1, SFXN1, SMIM30, SNRNP40, SRP9, STMN1, SUMO1, TMA16, TMED2, TMX1, UAP1, UBE2V2, UMPS, UTP11, VPS26A, WTAP
